Disease: immunodeficiency 15A
Species: Mus musculus
Database: Rat Genome Database disease ontology annotations
Description: A combined T cell and B cell immunodeficiency characterized by immune dysregulation, combined T and B cell deficiency, inflammation, and epithelial defects that has material basis in heterozygous missense mutation in the IKBKB gene on chromosome 8p11.21.
Identifier: DOID:0111960
Synonyms: IMD15A
Parent terms: is a autosomal dominant disease; is a combined T cell and B cell immunodeficiency; is a IMMUNODEFICIENCY 15
Evidence codes: IAGP association of genotype and phenotype; ISO sequence orthology

Genes annotated directly (1):
- Ikbkb (inhibitor of kappaB kinase beta): IAGP from MouseDO; ISO from OMIM; ISO from ClinVar PMID:24369075
